# RNA exonuclease activity

Organism: Gallus gallus
Source: Gene Ontology annotations
Aspect: molecular function
Evidence codes: IEA electronic annotation; ISS sequence or structural similarity

Catalysis of the sequential cleavage of mononucleotides from a free 5' or 3' terminus of an RNA molecule.

Genes annotated directly (3):
- CNOT7 (CCR4-NOT transcription complex subunit 7): enables, ISS; IEA
- ZC3H12A (zinc finger CCCH-type containing 12A): enables, IEA
- EXOSC10 (exosome component 10): enables, IEA

Further genes annotated to more specific terms (32):
AEN, CNOT1, CNOT6, CNOT6L, CNOT8, CPSF3, DCP2, DIS3, DIS3L, DIS3L2, ERI1, ERI2, ERI3, EXD2, ISG20L2, MYG1, NOCT, PAN2, PAN3, PARN, PDE12, PLD3, PLD4, PNLDC1, PNPT1,
POLRMT, REXO2, SUPV3L1, TOE1, USB1, XRN1, XRN2

Identifier: GO:0004532
Synonyms: exoribonuclease activity
Parent terms: is a exonuclease activity; is a RNA nuclease activity
Child terms with annotated genes: RNA exonuclease activity, producing 5'-phosphomonoesters (34)
